Organism: Mus musculus
Source: Mouse Genome Informatics, Mammalian Phenotype annotations of single-gene genotypes

Genes whose perturbation gives this phenotype (5):
- Adgrf5 (adhesion G protein-coupled receptor F5): Adgrf5<tm1.2Bstc>/Adgrf5<tm1.2Bstc> PMID:23684610
- Cby1 (chibby family member 1, beta catenin antagonist): Cby1<tm1Ktkm>/Cby1<tm1Ktkm> PMID:21049041
- Npc2 (NPC intracellular cholesterol transporter 2): Npc2<tm1Plob>/Npc2<tm1Plob> PMID:23843985
- Rab38 (RAB38, member RAS oncogene family): Rab38<cht>/Rab38<cht> PMID:18832574
- Sftpc (surfactant associated protein C): Sftpc<tm1Swg>/Sftpc<tm1Swg> PMID:12519727

Phenotype: increased alveolar lamellar body number
greater number of the specialized secretory organelles found in the cytoplasm of type II pneumocytes and involved in the synthesis, secretion, and reutilization of pulmonary surfactant
Identifier: MP:0010891
Parent terms: is a abnormal alveolar lamellar body morphology
